GO term: membrane repolarization during action potential
Species: Mus musculus
Database: Gene Ontology annotations
Description: The process in which ions are transported across a membrane such that the membrane potential changes in the direction from the positive membrane potential at the peak of the action potential towards the negative resting potential.
Identifier: GO:0086011
Parent terms: is a membrane repolarization; part of action potential
Child terms with annotated genes: membrane repolarization during cardiac muscle cell action potential (15)
Aspect: biological process
Evidence codes: IBA biological aspect of ancestor; IDA direct assay; IEA electronic annotation; IMP mutant phenotype; ISO sequence orthology

Genes annotated directly (10):
- Kcnk16 (potassium channel, subfamily K, member 16): involved in, IMP PMID:26239056
- Kcna1 (potassium voltage-gated channel, shaker-related subfamily, member 1): involved in, IDA PMID:15361858; ISO; IEA
- Kcne4 (potassium voltage-gated channel, Isk-related subfamily, gene 4): involved in, IBA
- Kcne2 (potassium voltage-gated channel, Isk-related subfamily, gene 2): involved in, IBA; ISO
- Kcnh2 (potassium voltage-gated channel, subfamily H (eag-related), member 2): involved in, ISO
- Kcnq1 (potassium voltage-gated channel, subfamily Q, member 1): involved in, IMP (part of regulation of heart rate) PMID:20368164; IMP (part of neuromuscular process) PMID:20368164; IEA; ISO
- Kcne1 (potassium voltage-gated channel, Isk-related subfamily, member 1): involved in, IBA; IEA; ISO
- Kcne5 (potassium voltage-gated channel subfamily E regulatory subunit 5): involved in, IBA
- Kcne3 (potassium voltage-gated channel, Isk-related subfamily, gene 3): involved in, IBA
- Kcnj2 (potassium inwardly-rectifying channel, subfamily J, member 2): involved in, IEA; ISO

Further genes annotated to more specific terms (7):
Kcnn2, Kcna5, Kcnd3, Kcnj8, Kcnj5, Dlg1, Scn2b
